# DMPK (DM1 protein kinase)

Organism: Homo sapiens
Source: KEA3, HIPPIE library
Content: binding partners from HIPPIE

Interacting proteins (21):
- ATN1 (atrophin 1)
- ATXN1 (ataxin 1)
- PLN (phospholamban)
- HOXA2 (homeobox A2)
- HSP90AA1 (heat shock protein 90 alpha family class A member 1)
- PIN1 (peptidylprolyl cis/trans isomerase, NIMA-interacting 1)
- TK1 (thymidine kinase 1)
- RAF1 (Raf-1 proto-oncogene, serine/threonine kinase)
- UBQLN4 (ubiquilin 4)
- SNRPN (small nuclear ribonucleoprotein polypeptide N)
- LGR4 (leucine rich repeat containing G protein-coupled receptor 4)
- RAC1 (Rac family small GTPase 1)
- HSP90AB1 (heat shock protein 90 alpha family class B member 1)
- GABARAP (GABA type A receptor-associated protein)
- RPS10 (ribosomal protein S10)
- CELF1 (CUGBP Elav-like family member 1)
- GEMIN4 (gem nuclear organelle associated protein 4)
- PPP1R12A (protein phosphatase 1 regulatory subunit 12A)
- FXYD1 (FXYD domain containing ion transport regulator 1)
- ANXA7 (annexin A7)
- HSPB2 (heat shock protein family B (small) member 2)
